Organism: Danio rerio
Source: Alliance of Genome Resources disease annotations
Evidence codes: IEA electronic annotation

Associated genes (1):
- klc2 (kinesin light chain 2): implicated via orthology, IEA based on KLC2 (Hsa)

Disease: SPOAN syndrome
A neurodegenerative disease characterized by spastic paraplegia, axonal neuropathy, dysarthria, acoustic startle, and congenital optical atrophy and that has material basis in homozygous mutation in the KLC2 gene on chromosome 11q13.2.
Identifier: DOID:0060491
Synonyms: KLC2-RELATED CONDITION; spastic paraplegia, optic atrophy, and neuropathy; spastic paraplegia, optic atrophy, and neuropathy syndrome; spastic paraplegia, optic atropy, and neuropathy; spastic paraplegia, optic atropy, and neuropathy syndrome
Parent terms: is a autosomal recessive disease; is a syndrome; is a motor peripheral neuropathy; is a optic atrophy; is a paraplegia
